Compound: PD225881
Species: Homo sapiens
Database: Probes & Drugs

Targets (7):
- ALDH1A1 (aldehyde dehydrogenase 1 family member A1): biochemical pActivity 6.4
- ALOX15 (arachidonate 15-lipoxygenase): biochemical pActivity 4.8
- HSD17B10 (hydroxysteroid 17-beta dehydrogenase 10): biochemical pActivity 4.6
- HTT (huntingtin): biochemical pActivity 5.9
- LMNA (lamin A/C): biochemical pActivity 4.95
- MAPT (microtubule associated protein tau): biochemical pActivity 4.55
- RORC (RAR related orphan receptor C): biochemical pActivity 4.5
